prolonged electroretinal response suppression 1
Homo sapiens, GenCC gene-disease validity submissions

Identifier: MONDO:0958180

Genes (1):
- RGS9 (regulator of G protein signaling 9): definitive (autosomal recessive, G2P) PMID:14702087 PMID:17826834; strong (autosomal recessive, PanelApp Australia) PMID:10676965 PMID:14702087
